Set: Stevens-Johnson Syndrome Toxic Epidermal Necrolysis Spectrum
Species: Homo sapiens
Database: Harmonizome dataset DisGeNET Gene-Disease Associations
Link: https://www.disgenet.org/browser/0/1/0/C3658302
Set type: disease
Association: gene-disease associations curated from genetic association studies
Measurement: genetic association by data aggregation from genome-wide association and other genetic association studies

Genes (50):
- IL17A (interleukin 17A)
- VCP (valosin containing protein)
- FDXR (ferredoxin reductase)
- HLA-B (major histocompatibility complex, class I, B)
- FBXO6 (F-box protein 6)
- PTGER3 (prostaglandin E receptor 3)
- PTGS2 (prostaglandin-endoperoxide synthase 2)
- RBX1 (ring-box 1)
- ALB (albumin)
- AHSA1 (activator of HSP90 ATPase activity 1)
- CCL17 (C-C motif chemokine ligand 17)
- ELMO1 (engulfment and cell motility 1)
- HSPG2 (heparan sulfate proteoglycan 2)
- CRK (CRK proto-oncogene, adaptor protein)
- NFKBIZ (NFKB inhibitor zeta)
- PSMC5 (proteasome 26S subunit, ATPase 5)
- CUL4A (cullin 4A)
- CTNNB1 (catenin beta 1)
- COPS5 (COP9 signalosome subunit 5)
- PML (PML nuclear body scaffold)
- CCL27 (C-C motif chemokine ligand 27)
- POLDIP2 (DNA polymerase delta interacting protein 2)
- CAV1 (caveolin 1)
- CUL1 (cullin 1)
- CSF3 (colony stimulating factor 3)
- CELF2 (CUGBP Elav-like family member 2)
- PTGIS (prostaglandin I2 synthase)
- HLA-A (major histocompatibility complex, class I, A)
- RNF19A (ring finger protein 19A, RBR E3 ubiquitin protein ligase)
- RB1 (RB transcriptional corepressor 1)
- DERL1 (derlin 1)
- NOS2 (nitric oxide synthase 2)
- AKR1B1 (aldo-keto reductase family 1 member B)
- AIMP2 (aminoacyl tRNA synthetase complex interacting multifunctional protein 2)
- BAG6 (BAG cochaperone 6)
- HLA-C (major histocompatibility complex, class I, C)
- TNF (tumor necrosis factor)
- EP300 (EP300 lysine acetyltransferase)
- GRAP2 (GRB2 related adaptor protein 2)
- CCL22 (C-C motif chemokine ligand 22)
- IFNG (interferon gamma)
- IFNA2 (interferon alpha 2)
- MIF (macrophage migration inhibitory factor)
- IL15 (interleukin 15)
- PARP1 (poly(ADP-ribose) polymerase 1)
- NUCB1 (nucleobindin 1)
- MAPK1 (mitogen-activated protein kinase 1)
- NEDD4 (NEDD4 E3 ubiquitin protein ligase)
- IKZF1 (IKAROS family zinc finger 1)
- MAPK14 (mitogen-activated protein kinase 14)
